GO term: 3'-5'-RNA exonuclease activity
Species: Homo sapiens
Database: Gene Ontology annotations
Description: Catalysis of the sequential cleavage of mononucleotides from a free 3' terminus of an RNA molecule.
Identifier: GO:0000175
Synonyms: 3'-5' exoribonuclease activity; 3'-5'-exoribonuclease activity
Parent terms: is a 3'-5' exonuclease activity; is a RNA exonuclease activity, producing 5'-phosphomonoesters
Child terms with annotated genes: poly(A)-specific ribonuclease activity (13); exoribonuclease II activity (4); poly(U)-specific exoribonuclease activity, producing 3' uridine cyclic phosphate ends (1)
Aspect: molecular function
Evidence codes: IBA biological aspect of ancestor; IDA direct assay; IEA electronic annotation; IMP mutant phenotype; NAS non-traceable author statement; TAS traceable author statement

Genes annotated directly (30):
- EXOSC9 (exosome component 9): enables, NAS PMID:11879549
- PAN2 (poly(A) specific ribonuclease subunit PAN2): enables, IDA PMID:14583602
- EXD2 (exonuclease 3'-5' domain containing 2): enables, IDA PMID:31127291; IBA; IEA
- TOE1 (target of EGR1, exonuclease): enables, IDA PMID:17178830; IBA
- PNLDC1 (PARN like ribonuclease domain containing exonuclease 1): enables, IBA
- EXOSC2 (exosome component 2): enables, TAS PMID:8600032
- EXOSC3 (exosome component 3): enables, NAS PMID:11110791
- ISG20L2 (interferon stimulated exonuclease gene 20 like 2): enables, IEA
- ERI1 (exoribonuclease 1): enables, IEA; IBA
- HELZ2 (helicase with zinc finger 2): enables, IEA
- SUPV3L1 (Suv3 like RNA helicase): contributes to, IDA (part of mitochondrial RNA catabolic process; occurs in mitochondrial matrix) PMID:19509288
- ERI3 (ERI1 exoribonuclease family member 3): enables, IEA; IBA
- DIS3L (DIS3 like exosome 3'-5' exoribonuclease): enables, IMP PMID:20531386; IDA PMID:20531389; IBA; IEA
- ERI2 (ERI1 exoribonuclease family member 2): enables, IEA; IBA
- REXO2 (RNA exonuclease 2): enables, IMP PMID:30926754; IDA PMID:31588022; IMP PMID:32365187; IEA; 1 more
- EXOSC10 (exosome component 10): enables, IMP (has input RNAcentral:URS00004A7003_9606; part of negative regulation of telomere maintenance via telomerase) PMID:26950371; TAS; IEA; IBA
- ISG20 (interferon stimulated exonuclease gene 20): enables, IDA PMID:11401564
- EXOSC7 (exosome component 7): enables, TAS PMID:11849973
- EXOSC4 (exosome component 4): enables, NAS PMID:11110791
- USB1 (U6 snRNA biogenesis phosphodiesterase 1): enables, IDA PMID:23190533; IDA PMID:30215753; IEA
- DIS3 (DIS3 exosome endoribonuclease and 3'-5' exoribonuclease): enables, IMP PMID:20531386; TAS; IBA; IEA
- CNOT7 (CCR4-NOT transcription complex subunit 7): enables, IDA PMID:15769875
- POLRMT (RNA polymerase mitochondrial): enables, IDA PMID:35449456
- PNPT1 (polyribonucleotide nucleotidyltransferase 1): enables, IDA PMID:19509288; TAS; IBA
- MYG1 (MYG1 exonuclease): enables, IDA PMID:31081026
- DIS3L2 (DIS3 like 3'-5' exoribonuclease 2): enables, IDA PMID:23756462; IDA PMID:24141620; IEA; IBA
- EXOSC5 (exosome component 5): enables, NAS PMID:11110791
- CNOT8 (CCR4-NOT transcription complex subunit 8): enables, IDA PMID:15769875
- PDE12 (phosphodiesterase 12): enables, IMP PMID:21245038; IMP PMID:21666256
- PARN (poly(A)-specific ribonuclease): enables, IBA

Complexes and other annotated entities (5):
- Cytoplasmic exosome complex, DIS3L variant: enables, IDA PMID:20531386
- Cytoplasmic exosome complex, DIS3L-EXOSC10 variant: enables, IDA PMID:23439679
- Exosome complex, DIS3 variant: enables, IDA PMID:20531386
- Nuclear exosome complex, DIS3-EXOSC10 variant: enables, IDA PMID:23439679
- Nucleolar exosome complex, EXOSC10 variant: enables, IDA PMID:23439679

Further genes annotated to more specific terms (6):
PAN3 CNOT6 CNOT6L CNOT2 NOCT CNOT1
